GO term: regulation of timing of anagen
Species: Canis lupus familiaris
Database: Gene Ontology annotations
Description: Any process that modulates the frequency, rate or extent of timing of anagen, the growth phase of the hair cycle.
Identifier: GO:0051884
Parent terms: is a regulation of hair follicle maturation
Regulates: regulates anagen
Child terms with annotated genes: positive regulation of timing of anagen (1); negative regulation of timing of anagen (1)
Aspect: biological process
Evidence codes: IEA electronic annotation

Genes annotated directly (1):
- CTNNB1 (catenin beta 1): involved in, IEA

Further genes annotated to more specific terms (2):
WNT5A FERMT1
